# Regulation of signaling by NODAL

Organism: Homo sapiens
Source: Harmonizome dataset Reactome Pathways 2024
Set type: pathway
Association: protein-pathway associations from curated pathways
Measurement: association by literature curation

Genes (12):
- ACVR1B (activin A receptor type 1B)
- ACVR1C (activin A receptor type 1C)
- ACVR2A (activin A receptor type 2A)
- ACVR2B (activin A receptor type 2B)
- CER1 (cerberus 1, DAN family BMP antagonist)
- CFC1 (cryptic, EGF-CFC family member 1)
- CRIPTO (cripto, EGF-CFC family member)
- CRIPTO3 (cripto, EGF-CFC family member 3)
- DAND5 (DAN domain BMP antagonist family member 5)
- LEFTY1 (left-right determination factor 1)
- LEFTY2 (left-right determination factor 2)
- NODAL (nodal growth differentiation factor)

Link: https://reactome.org/PathwayBrowser/#/R-HSA-1433617
